Organism: Homo sapiens
Source: miEAA, miRTarBase mature

microRNAs (35):
hsa-miR-6765-3p, hsa-miR-526b-5p, hsa-miR-6826-3p, hsa-miR-624-3p, hsa-miR-939-3p, hsa-miR-4747-5p, hsa-miR-3670, hsa-miR-5581-5p, hsa-miR-6508-3p, hsa-miR-6798-5p, hsa-miR-7851-3p, hsa-miR-4640-5p, hsa-miR-6511b-3p, hsa-miR-140-3p, hsa-miR-6732-5p, hsa-miR-6795-3p, hsa-miR-6734-3p, hsa-miR-6865-5p, hsa-miR-4297, hsa-miR-4726-5p, hsa-miR-578, hsa-miR-197-3p, hsa-miR-6887-3p, hsa-miR-4731-3p, hsa-miR-6815-5p,
hsa-miR-1226-3p, hsa-miR-5193, hsa-miR-4801, hsa-miR-4761-5p, hsa-miR-556-5p, hsa-miR-6511a-3p, hsa-miR-3202, hsa-miR-4457, hsa-miR-449b-3p, hsa-miR-5196-5p

microRNA set: ZBTB40
